Organism: Mus musculus
Source: MSigDB 2026.2.Mm, Mammalian Phenotype Ontology

Members (755):
1700010I14Rik Abca9 Abhd17b Abi3bp Acadsb Acat1 Acox1 Acvr2a Adamts7 Adarb2 Adcy2 Adcy8 Adcyap1 Adcyap1r1 Adgrl3 Adnp Adora1 Adora2a Adprm Ajap1 Akap11 Akap5 Akr1c14 Akr1c19 Aldoa
Alk Als2 Ank3 Anks1 Ano2 Antkmt Anxa11 Ap3s2 Ap4e1 Apba2 Apoe App Araf Arap3 Arhgap11a Arhgef10 Arhgef9 Arid1b Arid4b Arih1 Art1 Arv1 Arvcf Arx Asf1a
Aspa Atat1 Atf7 Atg2b Atp13a3 Atp1a1 Atp1a2 Atp1a3 Atp1b3 Atp2b1 Atp2b3 Atp6v1b2 Atp7b Auts2 Avpr1a B3galt2 B3gnt2 B4galt5 Bace1 Baiap3 Bbs4 Bcas1 Bdnf Bltp1 Bmp4
Bmp6 Bpifa2 Brinp1 C1ql3 C3 Cacna1b Cacna1c Cacna1e Cadps2 Camk2a Camk2b Camk4 Capza2 Car1 Caskin1 Cbarp Cbr3 Ccdc141 Ccdc198 Ccdc28a Cckbr Ccr8 Cdh11 Cdip1 Cdkl1
Cdkl5 Cep85l Cep89 Cep95 Cer1 Cers1 Cers5 Chd6 Chd8 Chl1 Chmp2b Chrna4 Chrna7 Chrnb2 Chst10 Chst14 Chst8 Clcn1 Clcn6 Cldn12 Clptm1 Cmya5 Cnih1 Cnot3 Cnot7
Cnp Cnr1 Col6a5 Comt Cops7a Cpe Cpeb3 Cplx2 Cpne5 Crebbp Crebrf Crem Crhbp Crhr1 Crhr2 Crtc1 Cry1 Csf1r Csf2rb Csgalnact1 Csk Csmd1 Csmd3 Csnk2a2 Ctns
Cttn Cttnbp2 Cttnbp2nl Cxxc4 Cyb5d2 Cyfip1 Cyfip2 Cyp19a1 Cystm1 D130043K22Rik D5Ertd579e Dagla Dalrd3 Dao Dapl1 Dcaf10 Dcaf11 Dcdc2a Dclk3 Ddc Ddr1 Defb1 Dennd1a Dgkh Dgkq
Dhdds Disc1 Discn Dixdc1 Dlg4 Dlgap3 Dlgap4 Dlk2 Dnajb2 Dnajb3 Dnajc12 Dnajc30 Dock4 Dpp9 Drd1 Drd2 Drd3 Drg2 Dsc3 Dsg1c Dtnbp1 Dusp1 Dync1li1 Dynll2 Ecpas
Eef1d Efna5 Efr3b Ehmt1 Eif4a2 Elfn1 Elfn2 Elmod1 Emc10 Enpp1 Ensa Epb41l1 Epc2 Epha3 Epm2aip1 Esr2 Evi5l Exph5 Faah Fabp7 Fam168a Fam171a2 Fam3d Fbn2 Fbxo28
Fcgr3 Fcho1 Fev Fgd5 Fgf10 Fgf12 Fgf23 Fgfbp3 Fhip1b Fkbp5 Fmr1 Fndc9 Fnip1 Folh1 Fos Fosb Foxg1 Fscn1 Fshr Ftsj1 Fubp1 Fuca1 Fyco1 Fyn Fzd1
Gabbr1 Gabbr2 Gabra2 Gabrb3 Gabrd Gabrg2 Gad2 Gal3st1 Galr3 Garem2 Gatad2b Gbx1 Git1 Gjb6 Glo1 Gnao1 Gnb1 Gnb2 Gnb4 Gnpat Gnrh1 Gpr101 Gpr156 Gpr158 Gpr19
Gpr26 Gpr52 Gpr75 Gpr83 Gpr88 Gria1 Gria4 Grik3 Grin1 Grin2a Grin2b Grin3b Grm2 Grm3 Grm7 Grm8 Grn Grp Gt(ROSA)26Sor Gtf2i Gtf2ird1 Hcn1 Hdac4 Hdc Hgsnat
Hirip3 Hjv Hnrnpd Hnrnph2 Hoga1 Hoxc13 Hpdl Hprt1 Hrh3 Hsd17b4 Htr1a Htr1b Htr2a Htr4 Htt Ids Idua Igf2bp1 Ikzf4 Il1r1 Il1rl2 Il6 Il9r Ilkap Ins2
Iqsec2 Iqsec3 Irgm2 Irx1 Itpr3 Jak3 Jakmip1 Jakmip2 Kalrn Kbtbd7 Kcnc2 Kcnd3 Kcne1 Kcnf1 Kcnh5 Kcnip3 Kcnj11 Kcnj3 Kcnj6 Kcnt1 Kdm3a Kdm5c Keg1 Kif13a Kif1b
Kif3b Kif4 Kmo Kptn Krtap9-3 Krtcap2 L1cam Lamtor4 Lcn2 Lemd3 Lepr Leprotl1 Lgals1 Lgi4 Lhpp Lima1 Lmo1 Lmtk3 Lnpep Lpar5 Lpar6 Lpgat1 Lrfn5 Lrit3 Lrp5
Lrrc15 Lrrc17 Lrrc4b Lrrc7 Lrrn1 Lrrtm1 Lsamp Lypd1 Lzts1 M6pr Macrod2 Map6 Mapk8ip2 Mapt Mas1 Mc2r Mchr1 Mdk Mecp2 Metap1 Mettl23 Mettl5 Miga2 Milr1 Mir592
Mmaa Mmp16 Mmp24 Mov10 Mplkip Mpst Mras Mrps5 Msantd2 Msx1 mt-Atp8 mt-Nd6 Mto1 Myg1 Myh1 Myo3a Myo6 Myo7a Myt1l Nab2 Nacc1 Naglu Napb Nars2 Nav2
Ncald Ncbp2 Ncf1 Ncoa2 Ncoa7 Ndst3 Ndufv3 Nedd4 Negr1 Neil2 Nenf Neurod2 Nexmif Ngfr Nhlrc1 Nin Nisch Nlgn2 Nlgn3 Nlrp6 Nod2 Nol4 Nos1 Nos2 Nos3
Npas3 Npas4 Npc1 Npepps Nps Nptn Npy Npy2r Nr1d1 Nr1d2 Nr2f1 Nrap Nrsn1 Nrxn2 Nsf Nsun5 Nt5dc1 Ntan1 Ntrk1 Ntrk2 Nucb1 Nup54 Nwd2 Ofcc1 Olfm2
Ophn1 Oprd1 Osbpl8 Otogl Oxt Panx1 Pcdh18 Pcdh20 Pcif1 Pcsk1n Pdcd6ip Pde4b Pdlim4 Pdss2 Pdxp Pdyn Pdzd8 Penk Phf8 Pianp Pitx3 Pkia Plat Plau Plaur
Plin4 Plppr5 Pogz Postn Ppara Ppargc1a Pqbp1 Prdm8 Prep Prg4 Prkag2 Prkcg Prkcz Prkn Prpf6 Prr15l Prss12 Prss8 Psap Psmc6 Ptma Ptms Ptp4a3 Ptpra Pudp
Pus1 Pxdn Qrfp Rab10 Rab11fip3 Rab11fip4 Rab6b Rag1 Rai1 Rap2b Rasd2 Rasgef1b Rassf10 Rbfox3 Rer1 Rgp1 Rgs2 Rhobtb2 Ric8a Rimoc1 Rims3 Rln3 Rnf10 Rnf103 Rnf13
Rnf148 Rnf180 Rnf187 Rnf20 Robo1 Rsad2 Rsbn1l Rsph9 Rundc3a Rxfp3 S100a1 S100a10 Sacm1l Samd11 Sart1 Sbf1 Sbspon Scamp5 Scg5 Scn1a Scn2a Scn8a Scube3 Scyl1 Sdha
Septin14 Septin5 Serpini1 Sez6l Sf3b3 Sgce Sgsm3 Shank1 Shank2 Shank3 Shisa4 Sipa1l1 Skap2 Slc10a4 Slc12a5 Slc17a7 Slc18a2 Slc22a3 Slc25a12 Slc25a18 Slc25a44 Slc26a10 Slc2a3 Slc4a10 Slc6a2
Slc6a3 Slc6a4 Slc6a6 Slitrk1 Slitrk2 Slitrk5 Smc3 Smg9 Smim20 Snap25 Snap91 Snhg14 Snx15 Snx6 Son Sox14 Sox18 Spock3 Sppl3 Spred1 Src Srp72 Srr Sstr2 Ssu72
St3gal4 St3gal5 Strbp Strc Strn3 Strn4 Stx16 Stx1a Stx6 Stxbp1 Stxbp5l Sulf2 Supt16 Susd4 Sv2c Svbp Syce1 Syn3 Syncrip Syngap1 Synpo Tac1 Tacr1 Tafa1 Tafa2
Tafa3 Tardbp Tbc1d30 Tbr1 Tbx1 Tcf20 Tcf4 Tdo2 Tenm1 Tenm4 Tent4a Tent5a Tgds Thoc2 Thra Tiprl Tlr3 Tm2d3 Tmem151b Tmem184b Tmem201 Tmem216 Tmem240 Tmem35a Tmem43
Tmem60 Tmem74 Tmod2 Tmsb4x Tnc Tnf Tnnc1 Tnrc6b Tomt Tpgs2 Tph2 Tppp Trak2 Trank1 Trappc9 Trex1 Trhr Trhr2 Trim33 Trim46 Trim47 Trip13 Trmt44 Trpc4 Trpc4ap
Trpc5 Trpm2 Trpv1 Try10 Tsc1 Tspan13 Ttbk1 Ttc12 Tuba1a Tube1 Txndc11 Ube3a Ucn Ulk2 Urb1 Usp46 Vac14 Vamp2 Vcp Vim Vldlr Vps13c Vrk1 Vrk3 Vti1a
Wasf1 Wdr64 Wfs1 Wscd2 Wwox Xylt1 Ywhaz Zbtb12 Zbtb20 Zbtb32 Zbtb43 Zbtb5 Zc3h7a Zdhhc7 Zdhhc9 Zfhx2 Zfp212 Zfp281 Zfp42 Zfp462 Zfp512 Zfp521 Zfp60 Zfp710 Zfp804a
Zfyve19 Zhx3 Zmym2 Zpld1 Zswim6

Gene list: MP_ABNORMAL_ANXIETY_RELATED_RESPONSE
altered emotional response related to anticipation of a non-specific threat
Exact source: MP:0001362
